# Tricuspid atresia

Organism: Homo sapiens
Source: Enrichr library Rare Diseases GeneRIF ARCHS4 Predictions
Set type: genes associated with a disease
Resource: https://www.ncbi.nlm.nih.gov/gene/about-generif

Genes (199):
RPS6KA2, GAS6, SIGLEC1, TNIP1, ZC3H12A, MYH7, HSPB7, CTSZ, SAMD4A, LAMC1, ENG, TSPAN9, MYOCD, SLAMF7, EHD2, SLC2A6, FNDC3B, NUCB1, PDCD1LG2, HRC, SLAMF1, LRRC32, COL6A3, IL6, SCN5A,
COL12A1, ALPK2, SLC41A1, SMYD1, MMP19, FBLN2, POPDC2, IL15RA, METRNL, MYOM1, COL16A1, GASK1B, TBX20, TIMP2, SYDE1, LDB3, CDH11, MYL9, ATP2A2, FBN2, COL3A1, CTNNA3, LILRB4, UNC45B, RRAS,
IGFBP7, PALM2AKAP2, NRP2, RGL1, DRAM1, TRAF1, FSTL1, PFKFB3, TRIP10, ABTB2, RAB7B, ACOD1, MYOZ2, LIMS2, TOM1, CSRP3, ADAMTS2, IL27, COL5A1, DLC1, SYNPO2L, NINJ1, POPDC1, MRC2, PEA15,
TSPAN4, DKK3, DENND5A, PDLIM5, SNTA1, SPHK1, EMILIN1, MYH6, MYBPC3, JCAD, PDE4DIP, CDKN1A, LAMA4, PML, RNF19B, NIPAL4, NEK7, TBX5, TNS1, TNF, LTBP2, SASH1, TICAM1, LAMA2, ACTN2,
ITGA11, ADORA2A, VIM, MYL7, DDR2, EHD1, COL1A1, OLFML2B, CCL3L3, MXRA8, IL1RN, MYZAP, SPSB1, SOCS3, RNASE1, ADGRA2, CASQ2, RELB, MYL4, IRX3, EFEMP2, PLN, SNX9, PTPRM, COL4A2,
EMILIN2, PLPP3, PDGFRB, CLIC4, COL6A1, C1QTNF1, COL1A2, BCL3, TNNT2, GADD45B, ANKRD1, COPZ2, NID2, LTBP1, FN1, CD274, LRP1, RHOQ, MYL3, ITGBL1, IER3, BMP1, GPR84, C1QA, NID1,
IL10, NEBL, FOLR2, NFKB2, CLCF1, AC013461.1, CCDC80, PLAUR, WI2-1896O14.1, TNNC1, PXDC1, KANK2, TECRL, RYR2, PLEKHM2, CD81, PARVA, HEG1, CD40, PPP1R12B, PIM3, PTX3, SPARC, GRAMD1A, PRSS42P,
ATP2B4, SH3PXD2B, PRRX1, XIRP1, FHL2, PGM5, SOD2, SVIL, MMP14, MRAS, AMPD3, JPH2, FHOD3, RASL11A, ARHGAP10, MSC, FABP3, CXCL3, ARHGAP31, COL5A2, LOX, MAPKAPK2, RP11-415I12.2, LAMB2
